Cell type: Amnion‐like cell, Placenta
Species: Homo sapiens
Database: CellMarker 2.0
Papers: Establishment of Trophoblast-Like Tissue Model from Human Pluripotent Stem Cells in Three-Dimensional Culture System. Advanced science (Weinheim, Baden-Wurttemberg, Germany) 2021 (PMID 34813178)
Tissue: Placenta
Condition: normal

Marker genes (2):
- HEY1 (hes related family bHLH transcription factor with YRPW motif 1): experiment (PMID 34813178)
- VIM1: experiment (PMID 34813178)
